pre-mRNA catabolic process
Mus musculus, Gene Ontology annotations

The chemical reactions and pathways resulting in the breakdown of the unspliced pre-mRNA (pre-messenger RNA).

Identifier: GO:1990261
Synonyms: pre-mRNA decay; unspliced RNA decay
Parent terms: is a RNA catabolic process
Aspect: biological process
Evidence codes: IEA electronic annotation; ISO sequence orthology; ISS sequence or structural similarity

Genes annotated directly (1):
- Zpr1 (ZPR1 zinc finger): involved in, ISS; IEA; ISO
